Organism: Mus musculus
Source: miEAA, GO Annotations indirect mature

microRNAs (11):
mmu-miR-122-5p, mmu-miR-146b-5p, mmu-miR-155-5p, mmu-miR-15a-5p, mmu-miR-17-5p, mmu-miR-20a-5p, mmu-miR-23b-3p, mmu-miR-24-3p, mmu-miR-26a-5p, mmu-miR-27b-3p, mmu-miR-324-3p

microRNA set: metanephric mesenchyme morphogenesis (GO:0072133)
